# drug allergy

Organism: Xenopus laevis
Source: Alliance of Genome Resources disease annotations
Evidence codes: IEA electronic annotation

An allergic disease that is triggered by a drug.

Associated genes (8):
- gstm1.S (glutathione S-transferase mu 1 S homeolog): implicated via orthology, IEA based on GSTM1 (Hsa)
- gstp1.L (glutathione S-transferase pi 1 L homeolog): implicated via orthology, IEA based on GSTP1 (Hsa)
- gstt1.L (glutathione S-transferase theta 1 L homeolog): implicated via orthology, IEA based on GSTT1 (Hsa)
- hspa1l.S (heat shock protein family A (Hsp70) member 1 like S homeolog): implicated via orthology, IEA based on HSPA1L (Hsa)
- il1b.L (interleukin 1 beta L homeolog): implicated via orthology, IEA based on IL1B (Hsa)
- il1b.S (interleukin 1 beta S homeolog): implicated via orthology, IEA based on IL1B (Hsa)
- kdr.L (kinase insert domain receptor L homeolog): implicated via orthology, IEA based on KDR (Hsa)
- kdr.S (kinase insert domain receptor S homeolog): implicated via orthology, IEA based on KDR (Hsa)

Further genes annotated to more specific terms (41):
- cacng6.S (calcium channel, voltage-dependent, gamma subunit 6 S homeolog)
- cysltr1.L (cysteinyl leukotriene receptor 1 L homeolog)
- alox5.L (arachidonate 5-lipoxygenase L homeolog)
- nos2.L (nitric oxide synthase 2 L homeolog)
- ptger2.S (prostaglandin E receptor 2 S homeolog)
- ptgir.S (prostaglandin I2 receptor S homeolog)
- tbxa2r.S (thromboxane A2 receptor S homeolog)
- tbx21.L (T-box 21 L homeolog)
- cysltr1.S (cysteinyl leukotriene receptor 1 S homeolog)
- tpmt.L (thiopurine S-methyltransferase L homeolog)
- c3.L (complement C3 L homeolog)
- tnf.S (tumor necrosis factor S homeolog)
- ptgir.L (prostaglandin I2 receptor L homeolog)
- fancc.L (FA complementation group C L homeolog)
- mhc1-uaa.L (major histocompatibility complex, class I, UA alpha chain L homeolog)
- ptgfr.S (prostaglandin F receptor (FP) S homeolog)
- clu.L (clusterin L homeolog)
- tap2.L (transporter 2, ATP-binding cassette, sub-family B (MDR/TAP) L homeolog)
- vdr.S (vitamin D receptor S homeolog)
- ptger3.L (prostaglandin E receptor 3 L homeolog)
- ptgfr.L (prostaglandin F receptor (FP) L homeolog)
- tnf.L (tumor necrosis factor L homeolog)
- lta.L (lymphotoxin alpha L homeolog)
- vdr.L (vitamin D receptor L homeolog)
- ptgs2.L (prostaglandin-endoperoxide synthase 2 L homeolog)
- nos2.S (nitric oxide synthase 2 S homeolog)
- alox5.S (arachidonate 5-lipoxygenase S homeolog)
- ptger2.L (prostaglandin E receptor 2 L homeolog)
- ptgs2.S (prostaglandin-endoperoxide synthase 2S homeolog)
- ptger4.S (prostaglandin E receptor 4 S homeolog)
- cfb.S (complement factor B S homeolog)
- tbxa2r.L (thromboxane A2 receptor L homeolog)
- nudt15.L (nudix hydrolase 15 L homeolog)
- ptger3.S (prostaglandin E receptor 3 S homeolog)
- cacng6.L (calcium channel, voltage-dependent, gamma subunit 6 L homeolog)
- cfb.L (complement factor B L homeolog)
- ltc4s.2.L (leukotriene C4 synthase, gene 2 L homeolog)
- tbx21.S (T-box 21 S homeolog)
- lta.S (lymphotoxin alpha S homeolog)
- ptger4.L (prostaglandin E receptor 4 L homeolog)
- c3.S (complement C3 S homeolog)

Identifier: DOID:0060500
Synonyms: Drug Allergies; Drug Hypersensitivities; Drug Hypersensitivity
Parent terms: is a allergic disease; is a Drug-Related Side Effects and Adverse Reactions
Child terms with annotated genes: aspirin allergy (1); poor metabolism of thiopurines (2); aspirin-induced respiratory disease (27); Drug Eruptions (13)
